Organism: Danio rerio
Source: Gene Ontology annotations
Aspect: biological process
Evidence codes: IBA biological aspect of ancestor; IC inferred by curator; IDA direct assay; IEA electronic annotation; IGI genetic interaction; IMP mutant phenotype; ISS sequence or structural similarity

Genes annotated directly (8):
- cdh1 (cadherin 1, type 1, E-cadherin (epithelial)): acts upstream of or within, IMP PMID:23667256 | involved in, IEA
- ctnnb1 (catenin beta 1): acts upstream of or within, IC PMID:15494018 | involved in, IEA
- efnb2a (ephrin B2a): involved in, ISS
- fbn3 (fibrillin 3): acts upstream of or within, IGI with ZFIN:ZDB-GENO-130718-5 PMID:22841646
- jupa (junction plakoglobin a): acts upstream of or within, IC PMID:15494018 | involved in, IEA
- ninj1 (ninjurin 1): involved in, IEA; ISS; IBA
- sdc4 (syndecan 4): acts upstream of or within, IDA PMID:16936286
- tbx2b (T-box transcription factor 2b): acts upstream of or within, IMP PMID:16033799

Genes annotated directly: involved in, IBA (16):
pard3ba, alcama, ccn1, spon1b, src, bckdhbl, mag, ccn1l2, cldn28, pdpn, prkx, fer, gpnmb, zmp:0000000650, pard3bb, alcamb

Genes annotated directly: involved in, IEA; IBA (15):
pcdh7a, cdhr1a, pcdh18b, cd44b, pcdh20l, pcdh1b, pcdh20, si:ch73-233f7.1, ninj2, cd44a, pcdh18a, pcdh7b, pcdh19, pcdh2a9, pcdh2a1

Genes annotated directly: involved in, IEA (159):
pcdh12, thbs4a, pcdh2a36, postnb, pcdh2a27, svep1, cdh15, cdh26.2, cdh12a, fat1a, dcc, ncanb, thbs2b, itga2.3, pcdh2a22, zgc:174863, pcdh1g29, si:ch73-74h11.1, celsr3, jam3a, ncam1a, acana, zmp:0000000625, zmp:0000001082, cd34,
itgam.1, si:ch211-215c18.3, pcdh1g31, pcdh2a10, cdh11, bmp7b, tnfaip6, tln2a, cdh22, nrcamb, pcdh2a26, cdh24b, acanb, cdh8, ncam2b, cdh30, si:dkey-30c15.12, ctnna1, itgae.2, pcdh2a39, si:ch211-74m13.1, cdh28, susd5, itga3a, jam3b,
dsc2l, pcdh2a34, thbs1b, cdh7a, bcan, jupb, cirop, cdh12b, dchs2, pcdh1g1, pcdh8.2, vcam1a, fat3b, fat2, comp, tln2b, hapln1b, cdh24a, dchs1b, cdh10b, ncam3, pcdh15a, cdhr5b, itga6a, pcdh2a7,
cdhr2, icam3, f11r.1, lyve1a, vcam1b, thbs4b, fat4, pcdh1g2, cdh19, itga8, dsg2l, itga4, pcdh1g30, pcdh2a33, itga2.2, ctnnal1, sele, celsr1a, pcdh1g3, cdh31, pcdh1g28, itga7, itga11a, cdh5, cdh16,
pcdh1g18, sc:d0202, itga6l, pcdh15b, tln1, pcdh1a, itga9, si:ch211-213b8.4, selp, thbs1a, itgam.3, hapln4, dsg2.1, cdh26.1, itga10, pcdh11, lmln, cdh27, hapln2, dchs1a, pcdh2a8, itga11b, mxra8b, thbs2a, hapln1a,
celsr1b, pcdh8.1, pcdh2a4, si:ch211-186j3.6, dsg2.2, ncana, lyve1b, thbs3b, pcdh1g26, pcdh1g27, si:busm1-71b9.3, nfasca, pcdh2a29, ctnna2, si:ch211-286o17.1, itga1, nectin3b, vcana, cdh2, pcdh1g12, si:ch211-66e2.5, itgam.2, fat3a, cdh13, stab2,
thy1, pcdh1g32, rpsa, ncam2a, si:dkey-22o22.2, pcdh1g5, fat1b, nrcama, ncam1b

Further genes annotated to more specific terms (170):
strc1, jam2b, cdhr5a, elfn1b, fras1, dlg2, tenm3, astn1, fn1a, tmem47, blzf1, fermt2, pear1, tjp2a, megf11, si:ch73-329n5.6, arnt2, lama5, tenm1, itgb5, obsl1b, smarca5, si:ch211-39f2.3, lamb2l, podxl2,
kirrel1b, cntn1a, clstn3, clstn2a, arvcfa, afdnb, robo4, scrib, si:dkey-201i2.2, bsg, tecta, myo18aa, dspb, tie1, lama3, dscamb, nectin4b, pals1a, cldn7b, ccdc141, sdk1a, si:ch211-222f23.6, postna, fermt3b, cldng,
prtga, si:dkey-239b22.1, clstn1, itgb2, plpp3, elfn1a, otoa, mpz, cd58, igsf9b, esama, radil, cadm2a, tnn, kirrel3b, erbin, lrrc4ba, cldnd, si:dkey-32n7.7, si:ch73-181m17.1, dlg4b, fga, arvcfb, ephb3a, epcam,
sc:d189, wnt11f2, izumo1, epdl1, cadm2b, si:dkey-11f4.16, si:ch211-214p13.3, vezt, lrrc4bb, si:ch211-158d24.2, neo1b, robo3, nlgn3b, amigo1, negr1, ctnnd2b, emilin1a, zgc:112964, dlg1a, cadm1a, ctnnd1, amotl1, ptprfb, nlgn3a, vtnb,
pkp4, si:ch211-149e23.4, scarf1, tenm4, nid2a, sel1l, adgrl2a, perp, esamb, nid2b, dlg1b, itgb6, clstn2b, elfn2a, cntn3a.1, si:ch211-182p11.1, si:dkeyp-97a10.3, sdk2b, fermt1, mmrn2a, pkp1b, lrrc4cb, sned1, si:dkey-9l20.3, si:ch211-241e1.3,
lamb2, pkp2, si:ch73-105b23.6, lrrc4.2, lims2, cldn19, dspa, prtgb, cntn3b, plekha7a, hpse, dcbld2, cxadr, tjp3, popdc1, cntn3a.2, lims1, cdhr5-rs, pkp1a, si:ch211-264f5.6, fermt3a, ctnnd2a, lrrc7, kirrel2, sdk1b,
srpx2, lamb1b, si:ch73-329n5.2, popdc2, adgrl3.1, zgc:113337, neo1a, nid1a, dscaml1, lrrc4.1, epdl2, l1camb, itgb1a, pdgfra, epd, lamb4, pkp3b, nectin1b, arhgef28a, nectin1a

GO term: cell adhesion
The attachment of a cell, either to another cell or to an underlying substrate such as the extracellular matrix, via cell adhesion molecules.
Identifier: GO:0007155
Parent terms: is a cellular process
Child terms with annotated genes: cell-substrate adhesion (66); cell adhesion mediated by integrin (8); cell adhesion involved in heart morphogenesis (1); cell-cell adhesion (249); cell adhesion involved in sprouting angiogenesis (2)
